ciliary membrane
Homo sapiens, Gene Ontology annotations

The portion of the plasma membrane surrounding a cilium.

Identifier: GO:0060170
Synonyms: cilial membrane; cilium membrane
Parent terms: is a cell projection membrane; is a bounding membrane of organelle; part of cilium
Child terms with annotated genes: ciliary pocket membrane (3); photoreceptor outer segment membrane (25); non-motile cilium membrane (10); cone photoreceptor disc membrane (13)
Aspect: cellular component
Evidence codes: IBA biological aspect of ancestor; IDA direct assay; IEA electronic annotation; ISS sequence or structural similarity; TAS traceable author statement

Genes annotated directly (30):
- ADCY3 (adenylate cyclase 3): located in, ISS (part of olfactory epithelial cell); IEA
- ARL13A (ARF like GTPase 13A): is active in, IBA
- BBIP1 (BBSome interacting protein 1): is active in, IBA | located in, IDA PMID:19081074
- BBS1 (Bardet-Biedl syndrome 1): located in, IDA PMID:19081074; IEA
- BBS2 (Bardet-Biedl syndrome 2): located in, IDA PMID:19081074; IEA
- BBS4 (Bardet-Biedl syndrome 4): located in, IDA PMID:17574030; IDA PMID:19081074; IEA
- BBS5 (Bardet-Biedl syndrome 5): located in, IDA PMID:19081074; IEA
- BBS7 (Bardet-Biedl syndrome 7): located in, IDA PMID:19081074; IEA
- BBS9 (Bardet-Biedl syndrome 9): located in, IDA PMID:19081074; IEA
- CASK (calcium/calmodulin dependent serine protein kinase): located in, ISS
- CNGA2 (cyclic nucleotide gated channel subunit alpha 2): located in, TAS; ISS (part of olfactory epithelial cell); IEA
- DRD1 (dopamine receptor D1): located in, IDA PMID:20531939; IDA PMID:26182404; IEA
- DRD2 (dopamine receptor D2): located in, IDA PMID:20531939
- DRD5 (dopamine receptor D5): located in, IDA PMID:20531939; IEA
- EVC (EvC ciliary complex subunit 1): is active in, IBA | located in, TAS; IEA
- EVC2 (EvC ciliary complex subunit 2): is active in, IBA | located in, TAS; IEA
- GPR157 (G protein-coupled receptor 157): located in, ISS; IEA
- GPR45 (G protein-coupled receptor 45): is active in, ISS; IEA | located in, IEA
- GPR88 (G protein-coupled receptor 88): located in, IDA PMID:23936473; IEA
- HHIP (hedgehog interacting protein): located in, TAS
- PKD1L1 (polycystin 1 like 1, transient receptor potential channel interacting): located in, IDA PMID:38247840; IEA
- SCNN1A (sodium channel epithelial 1 subunit alpha): located in, IDA PMID:22207244
- SEPTIN2 (septin 2): located in, ISS; IEA
- SHANK2 (SH3 and multiple ankyrin repeat domains 2): located in, ISS
- SHANK3 (SH3 and multiple ankyrin repeat domains 3): located in, ISS
- TCTN2 (tectonic family member 2): located in, TAS
- TCTN3 (tectonic family member 3): located in, TAS
- TMEM17 (transmembrane protein 17): located in, ISS; IEA
- TMEM67 (transmembrane protein 67): located in, IDA PMID:17185389; TAS
- TTC8 (tetratricopeptide repeat domain 8): located in, IDA PMID:19081074; IEA

Genes annotated directly: located in, IEA (30):
- TAS2R43 (taste 2 receptor member 43)
- CLTB (clathrin light chain B)
- GRK2 (G protein-coupled receptor kinase 2)
- BRWD1 (bromodomain and WD repeat domain containing 1)
- PTCH2 (patched 2)
- EHD3 (EH domain containing 3)
- TAS2R46 (taste 2 receptor member 46)
- SNAP29 (synaptosome associated protein 29)
- CD24 (CD24 molecule)
- IQCE (IQ motif containing E)
- TXNDC15 (thioredoxin domain containing 15)
- MICALL1 (MICAL like 1)
- GPR37L1 (G protein-coupled receptor 37 like 1)
- TSPEAR (thrombospondin type laminin G domain and EAR repeats)
- FFAR4 (free fatty acid receptor 4)
- CYS1 (cystin 1)
- EHD1 (EH domain containing 1)
- RAB8A (RAB8A, member RAS oncogene family)
- PROM2 (prominin 2)
- EPS15 (epidermal growth factor receptor pathway substrate 15)
- MC4R (melanocortin 4 receptor)
- PKD2L1 (polycystin 2 like 1, transient receptor potential cation channel)
- TZMP1 (transition zone microprotein 1)
- GPI (glucose-6-phosphate isomerase)
- MXRA8 (matrix remodeling associated 8)
- UMOD (uromodulin)
- MCHR1 (melanin concentrating hormone receptor 1)
- TAS2R4 (taste 2 receptor member 4)
- PKD2 (polycystin 2, transient receptor potential cation channel)
- OPN1SW (opsin 1, short wave sensitive)

Genes annotated directly: is active in, IBA | located in, ISS; IEA (4):
EFCAB7 ARL13B MOSMO TMEM231

Genes annotated directly: located in, TAS; IEA (8):
- CNGA4 (cyclic nucleotide gated channel subunit alpha 4)
- CNGB1 (cyclic nucleotide gated channel subunit beta 1)
- GPR161 (G protein-coupled receptor 161)
- PKD1 (polycystin 1, transient receptor potential channel interacting)
- PTCH1 (patched 1)
- RHO (rhodopsin)
- SMO (smoothened, frizzled class receptor)
- SSTR3 (somatostatin receptor 3)

Complexes and other annotated entities (1):
- BBSome complex: located in, IDA PMID:19081074

Further genes annotated to more specific terms (31):
GNAT1 PDE6A CDHR1 GUCA1C RGS9 GUCY2F GUCY2D GUCA1B PROM1 ANK3 SLC24A2 RGS9BP PDE6B ROM1 OPN1LW CNGA3 CNGA1 OPN1MW3 DHRS3 PDE6C OPN1MW2 GUCA1A PHLPP2 CNGB3 PRCD
PDE6H GNAT2 PDE6G GNB5 NAPEPLD OPN1MW
